# flavonoid biosynthetic process

Organism: Dictyostelium discoideum
Source: Gene Ontology annotations
Aspect: biological process
Evidence codes: IEA electronic annotation

The chemical reactions and pathways resulting in the formation of flavonoids, a group of phenolic derivatives containing a flavan skeleton.

Genes annotated directly (2):
- stlA (beta-ketoacyl synthase family protein): involved in, IEA
- stlB (beta-ketoacyl synthase family protein): involved in, IEA

Identifier: GO:0009813
Synonyms: flavonoid anabolism; flavonoid biosynthesis; flavonoid formation; flavonoid synthesis
Parent terms: is a biosynthetic process; is a flavonoid metabolic process
